# regulation of small GTPase mediated signal transduction

Organism: Homo sapiens
Source: miEAA, miRPathDB GO Biological process mature

microRNAs (18):
- hsa-miR-126-3p
- hsa-miR-133b
- hsa-miR-139-5p
- hsa-miR-15a-5p
- hsa-miR-1908-5p
- hsa-miR-195-5p
- hsa-miR-200b-3p
- hsa-miR-200c-3p
- hsa-miR-203a-3p
- hsa-miR-204-5p
- hsa-miR-29a-3p
- hsa-miR-31-5p
- hsa-miR-424-5p
- hsa-miR-429
- hsa-miR-497-5p
- hsa-miR-663a
- hsa-miR-6787-5p
- hsa-miR-6838-5p
